Set: positive regulation of protein localization to nucleus
Species: Homo sapiens
Database: Harmonizome dataset GO Biological Process Annotations
Description: Any process that activates or increases the frequency, rate or extent of protein localization to nucleus. (Gene Ontology, GO_1900182)
Link: http://amigo.geneontology.org/amigo/term/GO:1900182
Set type: biological process
Association: gene-biological process associations from curated gene annotations
Measurement: association by literature curation

Genes (92):
AKAP6 BAMBI BMP4 BMPR1A CCL19 CD27 CD2AP CDH1 CDK1 CDK5RAP3 CHERP CHP2 CSF3 DAB2 DACT1 DMAP1 ECT2 EDA EDAR EGF EGFR EIF2AK3 ERBB4 FLNA FYN
GLI3 GREM1 HDAC3 HSP90AB1 HYAL2 IGF1 IL12B IL18 IL18R1 IL1B IL23A IL6 INS IPO5 JAK2 JUP KANK1 KPNA1 LACRT LEP LIF MAPK14 MAVS MED1 NLRP12
NODAL PARK7 PARP1 PIK3R1 PIK3R2 PPP3CA PPP3CB PPP3R1 PTGS2 RBCK1 RBPMS RHOA RIGI SEMA5A SFRP2 SHH SLC9A1 SMAD3 SMAD4 SMO SPHK1 STING1 TEK TGFB1 TGFB3
TGFBR1 TLR2 TLR3 TLR4 TLR7 TLR9 TNF TNFRSF1A TNFSF14 TPR TRIM28 TRIP6 UACA UBR5 WNT3A ZIC1 ZPR1
